Organism: Caenorhabditis elegans
Source: WormBase phenotype annotations

Genes whose perturbation gives this phenotype (9):
- cwn-2 (Protein Wnt-2): (RNAi) WBPaper00024383
- gly-9 (putative N-acetylgalactosaminyltransferase 9): (RNAi) WBPaper00040136
- hmg-1.2 (High mobility group protein 1.2): (allele) WBPaper00003453
- lin-17 (Frizzled-4): (allele) WBPaper00003453; (allele) WBPaper00024693
- lin-18 (Inactive tyrosine-protein kinase RYK): (allele) WBPaper00024383; (allele) WBPaper00024693
- mib-1 (RING-type domain-containing protein): (RNAi) WBPaper00040136
- mom-2 (Protein mom-2): (allele) WBPaper00024383; (RNAi) WBPaper00024383
- pop-1 (Protein pop-1): (RNAi) WBPaper00032129
- sptf-3 (Specificity protein transcription factor 3): (allele) WBPaper00040151

Phenotype: bivulva
Animals exhibit a secondary vulval invagination that is anterior or posterior to the primary opening depending on the the inappropriate placement of daughter cells along the anterior/posterior axis during vulval development.
Identifier: WBPhenotype:0002011
Parent terms: is a vulva morphology variant
